Gene list: TG(20:2n6/18:3(6Z,9Z,12Z)/o-18:0)
Species: Homo sapiens
Database: Harmonizome dataset HMDB Metabolites of Enzymes
Link: http://www.hmdb.ca/metabolites/HMDB53484
Set type: metabolite
Association: protein-metabolite associations by manual literature curation
Measurement: association by literature curation

Genes (34):
MTTP CPT2 CPT1A CD36 APOE LIPA APOC3 MOGAT1 DGAT2 APOA4 MOGAT3 LIPG LIPF PNLIPRP2 PNPLA4 MOGAT2 APOA5 SLC27A1 PNPLA3 LPL CPT1B APOA1 CETP DGAT1 APOB
CES1 MGLL LIPE CEL PLB1 LIPC PNLIPRP1 P4HB PNLIP
